GO term: enterochelin esterase activity
Species: Escherichia coli K-12
Database: Gene Ontology annotations
Description: Catalysis of the reaction: enterobactin + 3 H2O = 3 N-23-dihydroxybenzoyl-L-serine + 3 H+.
Identifier: GO:0008849
Synonyms: enterobactin esterase activity
Parent terms: is a hydrolase activity, acting on ester bonds
Aspect: molecular function
Evidence codes: EXP inferred from experiment; IDA direct assay; IEA electronic annotation; IMP mutant phenotype

Genes annotated directly (1):
- fes (ferric enterobactin esterase): enables, IDA PMID:150859; IDA PMID:1534808; IMP PMID:4565531; EXP PMID:8148617; 1 more
